metathoracic bristle
Drosophila melanogaster, FlyBase phenotype annotations (phenotypic class, or the anatomical structure affected)

Any chaeta found in the metathoracic segment of the adult.

Identifier: FBbt:00004408
Synonyms: metathoracic chaeta
Parent terms: is a adult metathoracic sensillum; is a chaeta
Child terms with annotated genes: metathoracic leg taste bristle (1); metathoracic leg mechanosensory bristle (5)

Genes whose perturbation gives this phenotype (9):
- AsnRS (Asparaginyl-tRNA synthetase): AsnRS<ts2> PMID:8683095; AsnRS<2> PMID:8683095; AsnRS<16> PMID:8683095
- betaTub60D (beta-Tubulin at 60D): βTub60D<Pin-1>; βTub60D<Pin-Yt>; βTub60D<Pin-2> (heat sensitive); 1 more
- br (broad): br<BRcore.TNT.Q1.Z1.hs> (heat sensitive) PMID:11959833
- gbb (glass bottom boat): gbb<4> PMID:9636086; gbb<1> PMID:9636086
- Hsp83 (Heat shock protein 83): Hsp83<9J1> (increased number) PMID:17183707; Hsp83<P582> (increased number) PMID:17183707
- N (Notch): N<Co> (adult stage) PMID:8234305
- pic (piccolo): pic<1>
- sbr (small bristles): sbr<19>; sbr<18>
- Vang (Van Gogh): Vang<stbm-6> PMID:9463361

Further genes annotated to more specific terms (6):
dachs Ubx Gug en esc Poxn
